Transcription factor: CEBPG (CCAAT enhancer binding protein gamma)
Species: Homo sapiens
Database: DoRothEA
Confidence scale: A (highest, curated) to E (lowest, predicted from motifs or co-expression)

Confidence C, positive mode of regulation (45):
AIG1 ARHGAP25 ATP2A2 BRD4 CECR2 CHN2 CLIP1 CPQ CREB5 CRYZL1 CYP19A1 DPYSL2 DST EDEM1 EPAS1 EPS15 FGGY FRYL FYN GRHL2 HDAC9 HK1 LIPC MAP4 MICAL2
MIDEAS MTHFD1L NFIB NFIL3 PHF3 PIK3R1 PTP4A2 ROCK2 RP1 RTN4 SFTPD SLC38A1 SLC9A1 SOX6 TBC1D31 TCF4 TRIB1 TRIB3 VAV3 WDR64
